Organism: Danio rerio
Source: Gene Ontology annotations
Aspect: biological process
Evidence codes: IMP mutant phenotype

Genes annotated directly (1):
- ddx46 (DEAD-box helicase 46): acts upstream of or within, IMP PMID:23635340

Further genes annotated to more specific terms (4):
- brd4 (bromodomain containing 4)
- ambra1a (autophagy and beclin 1 regulator 1a)
- ambra1b (autophagy and beclin 1 regulator 1b)
- opa1 (OPA1 mitochondrial dynamin like GTPase)

GO term: positive regulation of lymphocyte differentiation
Any process that activates or increases the frequency, rate or extent of lymphocyte differentiation.
Identifier: GO:0045621
Synonyms: up regulation of lymphocyte differentiation; up-regulation of lymphocyte differentiation; upregulation of lymphocyte differentiation
Parent terms: is a regulation of lymphocyte differentiation; is a positive regulation of lymphocyte activation; is a positive regulation of leukocyte differentiation
Regulates: positively regulates lymphocyte differentiation
Child terms with annotated genes: positive regulation of T cell differentiation (4)
